# NLS-dependent protein nuclear import complex

Organism: Caenorhabditis elegans
Source: Gene Ontology annotations
Aspect: cellular component
Evidence codes: IBA biological aspect of ancestor

A dimer consisting of an alpha and a beta-subunit that imports proteins with an NLS into the nucleus through a nuclear pore.

Genes annotated directly: part of, IBA (4):
- F53B2.5 (Importin subunit alpha)
- ima-1 (Importin subunit alpha-1)
- ima-2 (Importin subunit alpha-2)
- ima-3 (Importin subunit alpha-3)

Identifier: GO:0042564
Parent terms: is a nucleocytoplasmic transport complex
